Increased fetal movement
Homo sapiens, Human Phenotype Ontology gene annotations

An abnormal increase in quantity or strength of fetal movements.

Identifier: HP:0010519
Synonyms: Fetal hyperkinesia; Foetal hyperkinesia; Increased foetal movement
Parent terms: is a Prenatal movement abnormality

Genes with this phenotype in their diseases (2):
- GLRB (glycine receptor beta): hyperekplexia 2 (OMIM:614619, 9/9)
- NEXMIF (neurite extension and migration factor): X-linked intellectual disability, Cantagrel type (OMIM:300912, 1/1)
